Organism: Mus musculus
Source: Mouse Genome Informatics, Mammalian Phenotype annotations of single-gene genotypes
Further genes annotated only to more specific terms: 1579

Genes whose perturbation gives this phenotype (1):
- Fmn1 (formin 1): Fmn1<em2Zllr>/Fmn1<em2Zllr> PMID:34548488; Fmn1<em3Zllr>/Fmn1<em3Zllr> PMID:34548488

Phenotype: limbs/digits/tail phenotype
the observable morphological and physiological characteristics of the subdivision of a mammalian organism that protrudes from the body that are manifested through development and lifespan
Identifier: MP:0005371
Parent terms: is a mammalian phenotype
Child terms with annotated genes: abnormal limb morphology (1206); abnormal tail morphology (588)
